Organism: Homo sapiens
Source: miEAA, miRTarBase mature

microRNAs (2):
hsa-miR-98-5p, hsa-miR-744-5p

microRNA set: PIGC
